Gene list: IKBKE
Organism: Homo sapiens
Source: Harmonizome dataset Hub Proteins Protein-Protein Interactions
Set type: hub protein
Association: protein-hub protein associations from aggregated protein-protein interaction data
Measurement: association by data aggregation
inhibitor of kappa light polypeptide gene enhancer in B-cells, kinase epsilon. IKBKE is a noncanonical I-kappa-B (see MIM 164008) kinase (IKK) that is essential for regulating antiviral signaling pathways. IKBKE has also been identified as a breast cancer (MIM 114480) oncogene and is amplified and overexpressed in over 30% of breast carcinomas and breast cancer cell lines (Hutti et al., 2009 [PubMed 19481526]).[supplied by OMIM, Oct 2009] (NCBI Entrez Gene Database, 9641)
Link: http://www.ncbi.nlm.nih.gov/gene/9641

Genes (384):
AARS1, ACLY, ACOT13, ACP1, ACTB, ACTG1, ADSS2, AIMP1, AK2, AKR1B1, ANKRD28, ANXA2, AP1S1, APRT, ASNS, ATIC, ATP5PB, ATP5PO, AZI2, BCAP31, BPNT1, BTF3, BTRC, CACYBP, CALCOCO2,
CALM1, CALM2, CALM3, CAPZA1, CAPZB, CASP7, CBR1, CCAR2, CCT5, CDC37, CDKN2A, CHUK, CISD2, CKMT1A, CLIC1, CLTC, CNPY2, COPS2, COTL1, COX4I1, CPSF6, CRYZ, CSTF3, CTPS1, CUL1,
CYCS, CYLD, CYRIB, DAD1, DCPH1, DCTN2, DDT, DDX21, DDX3X, DDX5, DLD, DLST, DNAJB1, DSP, DSTN, DSTYK, ECHS1, EEF1A1, EEF1B2, EEF1D, EIF2S3, EIF3A, EIF3B, EIF3C, EIF3D,
EIF3E, EIF3F, EIF3G, EIF3H, EIF3I, EIF3J, EIF3M, EIF4G1, EIF4H, EIF5, EMC3, EPRS1, ERG28, ERP29, ESR1, ETF1, ETFA, ETFB, EZR, FABP5, FAM162A, FH, FHL1, FKBP5, G3BP1,
GARS1, GCN1, GLO1, GLOD4, GLRX3, GMFB, GMPS, GNB2, GRB2, GRWD1, GSPT1, H2BC4, HADHA, HDAC2, HMGCS1, HNRNPC, HNRNPH1, HNRNPM, HPRT1, HSDL2, HSP90AA1, HSP90AA2P, HSP90AB1, HSPA1A, HSPA8,
HSPA9, HSPE1, HYOU1, IARS1, IGF2BP1, IKBKB, IKBKE, IKBKG, IMPDH2, IRF3, IRF5, IRF7, ISYNA1, KARS1, KIF11, KIF5B, KTN1, LAGE3, LARS1, LGALS3BP, LRPPRC, LRRC59, LSM12, LTA4H, LYPLA1,
MAD2L1, MAFB, MANF, MAPRE1, MASP2, MAT2A, MAVS, MCM2, MIF, MIX23, MLEC, MRPL12, MRPL14, MRPS14, MSN, MTPN, MYH10, MYH9, MYL12A, MYL6, MYO6, MZT2B, NAA10, NAA15, NAA20,
NAP1L1, NAPA, NARS1, NASP, NCBP2, NCDN, NFKB1, NFKB2, NFKBIA, NPM1, NTMT1, NUDT21, NUDT5, OTUB1, PA2G4, PABPC1, PABPC4, PAK1, PARP1, PCBP1, PCMT1, PCNA, PDCD5, PDCD6IP, PDHB,
PDIA4, PDIA6, PDXK, PELI1, PFAS, PFDN1, PFDN2, PFDN5, PFKL, PGD, PGRMC1, PGRMC2, PHB2, PITPNB, PLP2, PLS3, PNP, POLR2H, PPIB, PPP2CB, PPP2R1A, PPP4C, PPP6C, PRDX5, PRKCSH,
PRPF19, PRPF8, PSMA1, PSMA2, PSMA6, PSMA7, PSMB1, PSMB3, PSMB4, PSMB6, PSMC2, PSMC4, PSMC6, PSMD1, PSMD12, PSMD14, PSMD2, PSMD3, PSMD6, PSMD7, PSME2, PSME3, PTGES3, PTPRF, PTRH2,
PYGL, QARS, RAB11A, RAB14, RAB21, RAB5A, RAB5C, RAB7A, RANBP1, RARS1, RBBP7, RBM8A, RDX, REL, RELA, RHOC, RIGI, ROCK2, RPL18A, RPL22, RPL23A, RPL3, RPL31, RPL32, RPL36,
RPN1, RPS11, RPS14, RPS16, RPS19, RPS27A, RPS3A, RPS9, RRM1, RUVBL1, RUVBL2, S100A9, SAE1, SAR1A, SBDS, SDHA, SDHB, SEC22B, SEC23B, SEPTIN2, SERBP1, SET, SF3A1, SF3B1, SF3B6,
SFXN1, SGTA, SHMT2, SIKE1, SKP1, SLK, SMARCA4, SMARCC1, SMC4, SND1, SNRNP200, SNRPA1, SNRPB2, SNX3, SOD2, SPTAN1, SPTBN1, SRM, SRP14, SSB, SSR1, ST13, STAT1, STING1, STIP1,
STK16, STRAP, SYNCRIP, TAGLN2, TALDO1, TANK, TARS1, TBCA, TBK1, TBKBP1, TBR1, TFAM, TFRC, THOP1, TICAM1, TKT, TMED9, TMEM33, TNFAIP3, TOMM34, TPD52, TPD52L2, TPM3, TPT1, TRAF2,
TRAF3, TRAF6, TRIM27, TRIM28, TRMT112, TSN, TSNAX, TTLL12, TUBA3C, TUBA3D, TUBA4A, TUBB, TUBB2A, TUBB3, TUBB4A, TWF1, UBA2, UBC, UBE2I, UBE2K, UBE2M, UBE2N, UBE2V1, UCHL1, UGGT1,
UQCC2, VAMP3, VCP, VDAC1, VDAC3, VMA21, XPO5, YARS1, ZC3H15
